GO term: protein import into mitochondrial matrix
Species: Caenorhabditis elegans
Database: Gene Ontology annotations
Description: The import of proteins with mitochondrial targeting sequence from the cytosol across the mitochondrial outer and inner membranes into the matrix via TOM-TIM23-PAM.
Identifier: GO:0030150
Synonyms: mitochondrial matrix protein import; protein transport into mitochondrial matrix; TOM-TIM23-PAM presequence matrix import pathway
Parent terms: is a protein transmembrane import into intracellular organelle; is a protein localization to mitochondrion; is a import into the mitochondrion; is a mitochondrial protein import pathway
Aspect: biological process
Evidence codes: IBA biological aspect of ancestor; IEA electronic annotation; IMP mutant phenotype; ISS sequence or structural similarity

Genes annotated directly (4):
- tomm-7 (Mitochondrial import receptor subunit TOM7 homolog): involved in, IEA
- haf-1 (HAlF transporter (PGP related)): involved in, IMP PMID:22700657
- tomm-40 (Mitochondrial import receptor subunit TOM40 homolog): involved in, IMP PMID:22700657; IEA; ISS; IBA
- timm-23 (Mitochondrial import inner membrane translocase subunit TIM23): involved in, IMP PMID:22700657; ISS; IBA

Genes annotated directly: involved in, IBA (9):
C34C12.8 dnj-21 F53A3.7 romo-1 scpl-4 timm-17B.2 tomm-22 tomm-70 Y94A7B.11

Genes annotated directly: involved in, IEA; IBA (6):
F45G2.8 F56B3.11 F32B4.2 tin-44 timm-17B.1 tomm-20
